Organism: Homo sapiens
Source: miEAA, miRWalk GO mature

microRNAs (295):
hsa-miR-422a hsa-miR-148a-3p hsa-miR-28-5p hsa-miR-29c-3p hsa-mir-520c hsa-miR-200b-3p hsa-miR-455-3p hsa-miR-106a-5p hsa-miR-191-5p hsa-miR-302a-3p hsa-miR-652-3p hsa-miR-30a-3p hsa-miR-320c hsa-miR-34a-5p hsa-miR-708-5p hsa-miR-671-5p hsa-let-7a-3p hsa-miR-449c-5p hsa-miR-370-3p hsa-miR-7-5p hsa-miR-520e-3p hsa-let-7i-5p hsa-miR-504-5p hsa-miR-455-5p hsa-miR-302c-3p
hsa-miR-2110 hsa-miR-151a-3p hsa-miR-330-3p hsa-miR-181d-5p hsa-miR-210-3p hsa-miR-188-5p hsa-miR-519a-3p hsa-miR-505-3p hsa-miR-218-5p hsa-miR-375-3p hsa-miR-217-5p hsa-miR-941 hsa-miR-425-3p hsa-miR-629-3p hsa-miR-340-3p hsa-miR-24-3p hsa-miR-27b-3p hsa-miR-769-5p hsa-miR-99b-5p hsa-miR-138-5p hsa-miR-25-3p hsa-let-7a-5p hsa-miR-937-3p hsa-miR-513a-3p hsa-miR-192-5p
hsa-let-7b-5p hsa-miR-644a hsa-miR-19b-3p hsa-miR-3943 hsa-miR-3176 hsa-miR-22-3p hsa-miR-126-3p hsa-miR-125a-3p hsa-miR-423-3p hsa-miR-520c-3p hsa-miR-16-5p hsa-miR-339-3p hsa-miR-149-3p hsa-miR-29b-2-5p hsa-mir-106b hsa-miR-10a-5p hsa-miR-519c-3p hsa-miR-28-3p hsa-miR-760 hsa-miR-339-5p hsa-miR-27a-3p hsa-miR-10a-3p hsa-miR-642a-5p hsa-miR-21-5p hsa-miR-1914-5p
hsa-miR-199a-5p hsa-miR-34b-5p hsa-miR-296-3p hsa-let-7f-5p hsa-miR-100-5p hsa-miR-3198 hsa-miR-935 hsa-miR-744-5p hsa-miR-18a-3p hsa-miR-103a-3p hsa-miR-671-3p hsa-miR-497-5p hsa-miR-378a-5p hsa-miR-93-5p hsa-mir-106a hsa-miR-501-5p hsa-miR-330-5p hsa-miR-106b-5p hsa-miR-92b-5p hsa-miR-615-3p hsa-miR-1224-5p hsa-miR-296-5p hsa-miR-130b-3p hsa-let-7g-5p hsa-miR-505-5p
hsa-miR-222-3p hsa-miR-193b-3p hsa-miR-26b-3p hsa-miR-23a-3p hsa-miR-204-5p hsa-miR-324-3p hsa-miR-494-3p hsa-miR-369-5p hsa-let-7d hsa-miR-133a-3p hsa-miR-361-5p hsa-miR-182-5p hsa-let-7c-5p hsa-miR-3200-3p hsa-miR-96-5p hsa-miR-224-5p hsa-miR-9-5p hsa-miR-376a-3p hsa-miR-219a-5p hsa-miR-326 hsa-miR-520h hsa-miR-1226-3p hsa-miR-376a-5p hsa-miR-1180-3p hsa-miR-140-3p
hsa-miR-196a-5p hsa-miR-181a-5p hsa-let-7e-5p hsa-miR-130b-5p hsa-miR-122-5p hsa-miR-186-3p hsa-miR-125a-5p hsa-miR-500a-3p hsa-miR-335-5p hsa-miR-3934-5p hsa-miR-29b-3p hsa-miR-451a hsa-miR-15a-5p hsa-miR-940 hsa-miR-107 hsa-miR-1262 hsa-miR-32-5p hsa-miR-1301-3p hsa-miR-17-5p hsa-miR-520a-3p hsa-let-7d-5p hsa-miR-195-5p hsa-miR-194-5p hsa-miR-520b-3p hsa-miR-550a-5p
hsa-miR-1303 hsa-miR-7-1-3p hsa-miR-214-3p hsa-miR-1268a hsa-miR-484 hsa-miR-211-5p hsa-miR-23b-3p hsa-miR-31-5p hsa-miR-590-3p hsa-miR-378a-3p hsa-miR-196b-5p hsa-miR-199a-3p hsa-miR-450b-5p hsa-miR-20a-3p hsa-miR-10b-5p hsa-miR-939-5p hsa-miR-181b-5p hsa-miR-143-3p hsa-miR-92a-3p hsa-miR-130a-3p hsa-miR-148b-3p hsa-miR-1909-5p hsa-miR-548b-3p hsa-miR-519d-3p hsa-miR-197-3p
hsa-miR-125b-5p hsa-miR-184 hsa-miR-152-3p hsa-miR-2116-3p hsa-let-7c-3p hsa-miR-200a-3p hsa-miR-139-5p hsa-miR-424-5p hsa-miR-373-3p hsa-miR-92b-3p hsa-miR-421 hsa-miR-26b-5p hsa-miR-302d-3p hsa-miR-1908-5p hsa-miR-30e-3p hsa-miR-124-3p hsa-miR-429 hsa-miR-346 hsa-miR-1258 hsa-miR-1225-5p hsa-miR-186-5p hsa-mir-328 hsa-miR-589-5p hsa-miR-33b-5p hsa-miR-24-2-5p
hsa-miR-215-5p hsa-miR-1-3p hsa-miR-942-5p hsa-miR-103a-2-5p hsa-miR-149-5p hsa-miR-20a-5p hsa-miR-144-3p hsa-miR-758-3p hsa-miR-216a-5p hsa-miR-340-5p hsa-miR-31-3p hsa-miR-147b-3p hsa-miR-342-5p hsa-miR-98-5p hsa-miR-126-5p hsa-miR-34c-5p hsa-miR-200c-3p hsa-miR-625-5p hsa-miR-99b-3p hsa-miR-1296-5p hsa-miR-145-5p hsa-miR-874-3p hsa-miR-26a-5p hsa-miR-3691-5p hsa-miR-146b-5p
hsa-miR-663a hsa-miR-1229-3p hsa-miR-17-3p hsa-miR-877-5p hsa-miR-29a-3p hsa-miR-324-5p hsa-miR-338-3p hsa-miR-106b-3p hsa-miR-141-3p hsa-miR-769-3p hsa-miR-30c-2-3p hsa-miR-33a-5p hsa-miR-223-3p hsa-miR-205-5p hsa-miR-3177-3p hsa-miR-320a-3p hsa-miR-302b-3p hsa-miR-137-3p hsa-miR-3181 hsa-miR-30d-5p hsa-miR-92a-1-5p hsa-miR-18b-5p hsa-miR-30b-5p hsa-miR-151a-5p hsa-miR-30a-5p
hsa-miR-488-3p hsa-miR-374b-5p hsa-miR-185-5p hsa-miR-320b hsa-miR-301a-3p hsa-miR-30c-5p hsa-miR-93-3p hsa-miR-337-3p hsa-miR-155-5p hsa-miR-19a-3p hsa-miR-23b-5p hsa-miR-125b-2-3p hsa-mir-1258 hsa-miR-877-3p hsa-miR-132-3p hsa-miR-3187-3p hsa-miR-503-5p hsa-miR-30e-5p hsa-miR-1260b hsa-miR-331-3p hsa-miR-221-3p hsa-miR-488-5p hsa-miR-631 hsa-miR-518b hsa-miR-342-3p
hsa-miR-766-3p hsa-miR-589-3p hsa-miR-425-5p hsa-miR-128-3p hsa-miR-15b-5p hsa-miR-142-3p hsa-miR-99a-5p hsa-miR-18a-5p hsa-miR-183-5p hsa-miR-193a-3p hsa-miR-423-5p hsa-miR-1236-3p hsa-miR-320e hsa-miR-365a-3p hsa-miR-185-3p hsa-miR-133b hsa-miR-608 hsa-miR-762 hsa-miR-328-3p hsa-miR-101-3p

microRNA set: GO0044281 small molecule metabolic process
